# regulation of membrane lipid distribution

Organism: Macaca mulatta
Source: Gene Ontology annotations
Aspect: biological process
Evidence codes: IBA biological aspect of ancestor; IEA electronic annotation

Any process that modulates the proportions or spatial arrangement of lipids in a cellular membrane.

Genes annotated directly (2):
- TLCD2 (TLC domain containing 2): involved in, IBA; IEA
- TLCD1 (TLC domain containing 1): involved in, IBA; IEA

Genes annotated directly: involved in, IEA (4):
ATP11A, GBA2, PRELID1, TRIAP1

Further genes annotated to more specific terms (55):
ABCA1, ABCA2, ABCA4, ABCA7, ABCB1, ABCB4, ABCC1, ANO3, ANO4, ANO5, ANO6, ANO7, ARV1, ATG9A, ATG9B, ATP10A, ATP10B, ATP10D, ATP11B, ATP11C, ATP8A1, ATP8A2, ATP8B1, ATP8B2, ATP8B3,
ATP8B4, ATP9A, ATP9B, CDC50A, CDC50B, FASLG, LOC100425888, LOC715778, MFSD2A, P2RX7, PCTP, PITPNA, PITPNB, PITPNM1, PITPNM2, PLSCR1, PLSCR2, PLSCR3, PLSCR4, PLSCR5, RFT1, SERINC3, SERINC5, SLC66A2, TRPC5,
VDAC2, VMP1, XKR4, XKR7, XKR8

Identifier: GO:0097035
Parent terms: is a membrane organization; is a regulation of biological quality
Child terms with annotated genes: lipid translocation (54); regulation of phospholipid translocation (4); regulation of plasma membrane sterol distribution (1)
